Organism: Homo sapiens
Source: ChEA3 tissue library, breast
Content: genes co-expressed with the factor in samples of this tissue

Co-expressed genes (300):
TLK1, HACD4, SH3BGRL2, PRKAR2B, LEPROT, MEIS1, EGF, CAMTA1, ENKUR, GGTA1P, TM6SF1, RP11-1180F24.1, MMRN1, ARMC3, P2RY12, EFHC2, GNAZ, PKHD1L1, GUCY1B1, PPBPP2, RGS6, DAPP1, SKAP2, CCDC175, PLAAT1,
PLA2G12A, CAVIN2, RP11-578F21.9, MYCT1, AC007906.1, ACRBP, RSU1, GLYATL1P1, PTP4A2P2, LGALSL, RP11-142C4.5, SELP, MORC1, CABP5, BEND2, AC006116.27, SNAP23, TLR5, CFAP161, KIF28P, STMP1, AVPR1A, HEMGN, PRUNE1, MLH3,
CXCR2P1, RRM2P3, PIP4P2, ALOX12, SPX, LY6G6F, F13A1, RGS18, TMEM140, CLEC1B, TAL1, SUCNR1, MAP3K7CL, LYPLAL1, ELOVL7, CNST, LIMS1, NFE2, PGRMC1, FAM81B, PF4, MPIG6B, SLFN14, MPL, AL078584.1,
GP1BA, CMTM5, PPBP, SLA2, GRAP2, TREML1, NAT8B, AGBL5, RP3-370M22.8, ARL15, MARCHF2, WHAMMP2, SAXO6, SCGB1C1, TNFSF4, ANKRD55, GATA1, MED12L, GFI1B, XK, ARHGAP6, TRIM40, NIPSNAP3B, NT5C3A, RHBDD1,
HGD, MTRNR2L7, VN1R110P, OSTF1, TUBB1, GSTA6P, DDX11L10, MINDY1, ACCSL, OR2B6, DDX11L9, PIP4K2A, SLC9A9, CKLF-CMTM1, MTURN, ZMYND12, ANKDD1B, SNCA, GLYATL1P2, PTGS1, PTCRA, NCBP2L, ZNF271P, HBQ1, RAB37,
PDE5A, P2RX1, FRMD3, DDX11L2, MFAP3L, OR2B2, TRBV28, SCFD2, SCGB1C2, TSPAN2, CMTM2, E2F6P4, BIN2, TRPC2, LY6G6D, OST4, DNM3, H1-6, BANK1, FAXDC2, PXT1, GNG11, PLEKHA8P1, BMP6, MPP1,
ASB8, BBOF1, NT5M, RAB11A, XXBAC-BPG32J3.20, NPPA, GP9, GP6, MAX, ARMC8, EFCAB13, SMIM5, GP5, VEPH1, PSTPIP2, LSMEM1, LOC100421166, GNG8, CRBN, NCOA4, KIF2A, ASS1P1, DAMA-236L13.19, CARD16, PPP1R2P1,
PF4V1, SNN, NPL, RP11-544M22.13, RBX1, GET1, PGBD4P1, KLRA1P, TRBV7-5, ZNF438, B2M, RUFY1, THEM5, DMTN, LIPC, RP11-142C4.4, MYOM1, TSPAN33, SH3BGRL, CCT6A2P, SNRPN, MYZAP, GCSAML, H2AC6, RP11-578C11.2,
CGRRF1, MAGOHB, PDZK1IP1, SMPD4P1, PDE6H, VSIG2, RNF212B, ICAM2, FAM30B, RP5-1055C14.6, MFSD1, RGS10, DCLRE1A, ITGB3, H2BC16P, MCEMP1, NRGN, RHCE, RP11-798K23.5, MAPRE2, NDUFA5, SSX2IP, RAB4A, NEXN, CDH20,
CPNE5, PIP5K1B, TBPL1, PAIP2, TRAPPC3L, TXNL4B, PRTFDC1, TTC33, NT5C3AP1, CCT6A3P, SPANXN4, CD226, TMEM185A, FYB1, RSPH14, STON2, DAB2, AC093616.4, SVIP, CLEC12A, TRIM58, MFSD2B, P2RY1, TBC1D15, NIFKP3,
TBXAS1, CMAHP, RNF11, TRBV5-4, BEX4, RPL37AP1, FO538757.2, ZNF542P, PTPN18, NXT2, TP53TG3D, GPR55, LGALS12, PVALB, MMD, RHOBTB1, TMOD1, AQP10, AKAP19, PLEK, LIMS3, CRYL1, VWA8, ZFAND1, DYNLT5,
TSC22D1, RARRES2P4, RPL23AP49, ATL1, FLI1, LAMP5, HEATR9, ERLN, FERMT3, GABARAPL2, SPDYC, CTD-3214H19.16, DAAM1, RAP2B, FKBP1B, RP11-628J14.1, SRSF8, NMNAT3, PAN3, RABGAP1L, DOK2, CETP, H3P6, RIT1, RAB33A

Transcription factor: THRB (thyroid hormone receptor beta)
